# food

Organism: Homo sapiens
Source: Harmonizome dataset GeneRIF Biological Term Annotations
Set type: biological term
Association: gene-biological term associations from literature-supported statements describing functions of genes
Measurement: association by literature curation

Genes (127):
- LEP (leptin)
- TP53 (tumor protein p53)
- NPY5R (neuropeptide Y receptor Y5)
- LEPR (leptin receptor)
- RLN3 (relaxin 3)
- PPARA (peroxisome proliferator activated receptor alpha)
- HTR4 (5-hydroxytryptamine receptor 4)
- PTEN (phosphatase and tensin homolog)
- HPSE (heparanase)
- RBP4 (retinol binding protein 4)
- NOS3 (nitric oxide synthase 3)
- TLR9 (toll like receptor 9)
- LRP1 (LDL receptor related protein 1)
- TBXA2R (thromboxane A2 receptor)
- IL1B (interleukin 1 beta)
- PTH (parathyroid hormone)
- SLC22A3 (solute carrier family 22 member 3)
- SERPINE1 (serpin family E member 1)
- SH2B1 (SH2B adaptor protein 1)
- TAS2R38 (taste 2 receptor member 38)
- NPW (neuropeptide W)
- SLC2A2 (solute carrier family 2 member 2)
- HNMT (histamine N-methyltransferase)
- CASP8 (caspase 8)
- IGHE (immunoglobulin heavy constant epsilon)
- CCK (cholecystokinin)
- FLG (filaggrin)
- GCG (glucagon)
- ESR1 (estrogen receptor 1)
- STAT3 (signal transducer and activator of transcription 3)
- TPP1 (tripeptidyl peptidase 1)
- TNFSF8 (TNF superfamily member 8)
- DRD2 (dopamine receptor D2)
- SSTR2 (somatostatin receptor 2)
- GDF15 (growth differentiation factor 15)
- DRD4 (dopamine receptor D4)
- HSD11B1 (hydroxysteroid 11-beta dehydrogenase 1)
- IL12RB1 (interleukin 12 receptor subunit beta 1)
- CD14 (CD14 molecule)
- TOP2A (DNA topoisomerase II alpha)
- HTR2C (5-hydroxytryptamine receptor 2C)
- RGS6 (regulator of G protein signaling 6)
- HLA-DQA1 (major histocompatibility complex, class II, DQ alpha 1)
- TNF (tumor necrosis factor)
- MSTN (myostatin)
- GAD2 (glutamate decarboxylase 2)
- PPY (pancreatic polypeptide)
- HLA-DQB1 (major histocompatibility complex, class II, DQ beta 1)
- IGES (immunoglobulin E concentration, serum)
- AOC1 (amine oxidase copper containing 1)
- SNCAIP (synuclein alpha interacting protein)
- C1QTNF4 (C1q and TNF related 4)
- IFNG (interferon gamma)
- RETN (resistin)
- NPY1R (neuropeptide Y receptor Y1)
- GH1 (growth hormone 1)
- CXCL8 (C-X-C motif chemokine ligand 8)
- AHR (aryl hydrocarbon receptor)
- CCL2 (C-C motif chemokine ligand 2)
- GIP (gastric inhibitory polypeptide)
- GALP (galanin like peptide)
- DYRK1A (dual specificity tyrosine phosphorylation regulated kinase 1A)
- CX3CR1 (C-X3-C motif chemokine receptor 1)
- PPARG (peroxisome proliferator activated receptor gamma)
- CNR2 (cannabinoid receptor 2)
- CHI3L1 (chitinase 3 like 1)
- F10 (coagulation factor X)
- PYY (peptide YY)
- PKD2L1 (polycystin 2 like 1, transient receptor potential cation channel)
- TLR2 (toll like receptor 2)
- CSN1S1 (casein alpha s1)
- TAS2R4 (taste 2 receptor member 4)
- ITLN1 (intelectin 1)
- SLC25A13 (solute carrier family 25 member 13)
- SLC6A4 (solute carrier family 6 member 4)
- GHR (growth hormone receptor)
- CNR1 (cannabinoid receptor 1)
- APOA2 (apolipoprotein A2)
- TSLP (thymic stromal lymphopoietin)
- TLR4 (toll like receptor 4)
- CRH (corticotropin releasing hormone)
- AGTR1 (angiotensin II receptor type 1)
- CTLA4 (cytotoxic T-lymphocyte associated protein 4)
- ATF3 (activating transcription factor 3)
- GAL (galanin and GMAP prepropeptide)
- CCL5 (C-C motif chemokine ligand 5)
- CFTR (CF transmembrane conductance regulator)
- GHRL (ghrelin and obestatin prepropeptide)
- IPMK (inositol polyphosphate multikinase)
- INS (insulin)
- DOCK8 (dedicator of cytokinesis 8)
- PRKAB1 (protein kinase AMP-activated non-catalytic subunit beta 1)
- DRD1 (dopamine receptor D1)
- FCER2 (Fc epsilon receptor II)
- CAMKK2 (calcium/calmodulin dependent protein kinase kinase 2)
- ADRA2A (adrenoceptor alpha 2A)
- NPY (neuropeptide Y)
- ESR2 (estrogen receptor 2)
- CASP9 (caspase 9)
- FABP2 (fatty acid binding protein 2)
- GHSR (growth hormone secretagogue receptor)
- BDNF (brain derived neurotrophic factor)
- MAOA (monoamine oxidase A)
- AGER (advanced glycosylation end-product specific receptor)
- PROKR2 (prokineticin receptor 2)
- CCL17 (C-C motif chemokine ligand 17)
- IL4 (interleukin 4)
- OR7D4 (olfactory receptor family 7 subfamily D member 4)
- IL10 (interleukin 10)
- STAT6 (signal transducer and activator of transcription 6)
- PROK2 (prokineticin 2)
- IL15 (interleukin 15)
- GABRA6 (gamma-aminobutyric acid type A receptor subunit alpha6)
- APOC3 (apolipoprotein C3)
- FASLG (Fas ligand)
- HTR2A (5-hydroxytryptamine receptor 2A)
- CCL11 (C-C motif chemokine ligand 11)
- TAS1R2 (taste 1 receptor member 2)
- GLP1R (glucagon like peptide 1 receptor)
- ADIPOQ (adiponectin, C1Q and collagen domain containing)
- IL5 (interleukin 5)
- NUCB2 (nucleobindin 2)
- MC4R (melanocortin 4 receptor)
- FTO (FTO alpha-ketoglutarate dependent dioxygenase)
- OXT (oxytocin/neurophysin I prepropeptide)
- SLC6A3 (solute carrier family 6 member 3)
- PMCH (pro-melanin concentrating hormone)
